# Peripheral Nerve Injury

Organism: Homo sapiens
Source: miEAA, HMDD precursor

microRNAs (8):
- hsa-mir-133b
- hsa-mir-142
- hsa-mir-143
- hsa-mir-182
- hsa-mir-21
- hsa-mir-222
- hsa-mir-338
- hsa-mir-429
